Abnormal Male Germ Cell Physiology MP:0020362
Mus musculus, Enrichr library MGI Mammalian Phenotype Level 4 2024

Set type: genes associated with a phenotype
Resource: http://www.informatics.jax.org/

Genes (9):
Aspm Bmi1 Cdk5rap2 Exd1 Fbxo24 Orai1 Ptp4a2 Rpl39l Tssk3
